Organism: Arabidopsis thaliana
Source: Gene Ontology annotations
Aspect: biological process
Evidence codes: IMP mutant phenotype

Genes annotated directly (2):
- ELO3 (radical SAM domain-containing protein / GCN5-related N-acetyltransferase (GNAT) family protein): involved in, IMP PMID:21700721
- SPL9 (squamosa promoter binding protein-like 9): acts upstream of or within, IMP PMID:18492871

GO term: regulation of leaf formation
Any process that modulates the frequency, rate or extent of leaf formation.
Identifier: GO:2000025
Parent terms: is a regulation of plant organ formation
Regulates: regulates leaf formation
